persistent trigeminal artery
Mus musculus, Mouse Genome Informatics, Mammalian Phenotype annotations of single-gene genotypes

failure of the trigeminal artery, the artery that  supplies the basilar artery with blood during development, to regress

Identifier: MP:0020500
Synonyms: persistent primitive trigeminal artery; PPTA
Parent terms: is a abnormal artery development

Genes whose perturbation gives this phenotype (14):
- Adamts3 (ADAM metallopeptidase with thrombospondin type 1 motif 3): Adamts3<tm1b(KOMP)Wtsi>/Adamts3<tm1b(KOMP)Wtsi>
- Atp11a (ATPase, class VI, type 11A): Atp11a<tm1a(KOMP)Wtsi>/Atp11a<tm1a(KOMP)Wtsi>
- Brd2 (bromodomain containing 2): Brd2<em1(IMPC)Wtsi>/Brd2<em1(IMPC)Wtsi>
- Cert1 (ceramide transporter 1): Cert1<tm1a(KOMP)Wtsi>/Cert1<tm1a(KOMP)Wtsi>
- Cirsr (corepressor of RBPJ and splicing regulator): Cir1<tm3a(KOMP)Wtsi>/Cir1<tm3a(KOMP)Wtsi>
- Cmip (c-Maf inducing protein): Cmip<tm1a(EUCOMM)Wtsi>/Cmip<tm1a(EUCOMM)Wtsi>
- Ltap1 (lipid transport auxiliary protein 1): 4933434E20Rik<tm1a(EUCOMM)Wtsi>/4933434E20Rik<tm1a(EUCOMM)Wtsi>
- Npat (nuclear protein in the AT region): Npat<tm1b(EUCOMM)Wtsi>/Npat<tm1b(EUCOMM)Wtsi>
- Nsun2 (NOL1/NOP2/Sun domain family member 2): Nsun2<tm1a(EUCOMM)Wtsi>/Nsun2<tm1a(EUCOMM)Wtsi>
- Polb (polymerase (DNA directed), beta): Polb<tm1a(KOMP)Wtsi>/Polb<tm1a(KOMP)Wtsi>
- Prrc2b (proline-rich coiled-coil 2B): Prrc2b<tm1a(EUCOMM)Wtsi>/Prrc2b<tm1a(EUCOMM)Wtsi>
- Psph (phosphoserine phosphatase): Psph<tm1a(EUCOMM)Hmgu>/Psph<tm1a(EUCOMM)Hmgu>
- Sh3pxd2a (SH3 and PX domains 2A): Sh3pxd2a<tm1b(EUCOMM)Wtsi>/Sh3pxd2a<tm1b(EUCOMM)Wtsi>
- Smg9 (SMG9 nonsense mediated mRNA decay factor): Smg9<tm1b(EUCOMM)Wtsi>/Smg9<tm1b(EUCOMM)Wtsi>
